Organism: Drosophila melanogaster
Source: Alliance of Genome Resources curated wild-type expression

Genes expressed here (1):
- ct (cut): (embryonic stage 11, immunohistochemistry) PMID:1977661; (embryonic stage 10, immunohistochemistry) PMID:1977661

Structure: v'es3 neuron
Larval sensory neuron that innervates a ventral Kolbchen (Dambly-Chaudiere and Ghysen, 1986). There is one ventral Kolbchen in each thoracic hemisegment, innervated by three of these cells, found in the ventral' sensory cluster (Dambly-Chaudiere and Ghysen, 1986; Bodmer et al., 1989).
Identifier: FBbt:00002051
Synonyms: vbd neuron
Parent terms: is a thoracic neuron; is a larval segmental nerve sensory neuron; is a eo neuron; is a larval external sense organ sensory neuron
